HIVEP1 (HIVEP zinc finger 1)
Homo sapiens, ChEA3, Enrichr query co-occurrence library

Content: the 300 genes that most often appear with the factor in gene lists submitted for enrichment analysis

Co-occurring genes (298):
NCOA3 BHLHE40 HIVEP2 EGR1 KLF6 ARID5B TRAF3 PXDN JUN FOS HOOK2 DUSP12 TNFAIP3 FLNB ATF3 CDKN1A AHNAK NFKBIA CHD6 AURKB FOSL2 ZFP36L1 DUSP6 ABCA1 JUNB
HHAT DLEC1 THBS1 KLF4 LRIG1 ZMIZ1 PIK3R1 GADD45B SGK1 IRS2 KDM6B SERPINB8 ATXN1 VEGFA ZFHX3 MYC NR3C1 IRF1 NFAT5 POLR1G ZFP36 PHLDA1 TCF7L2 TRIB1 LONP1
NRIP1 DUSP5 DST GADD45A CTDSP2 HOOK1 WNK1 ETS2 NFKB1 KLF10 BCL6 CD44 UTRN PDPK1 BTG2 ELL2 MACF1 BIRC3 LPP ETV6 CHD7 REL FOXO3 NFKBIZ DDIT4
CRIM1 PTGS2 NFIA HIF1A GATD3 KMT2C CELSR1 STAT1 CCND2 JMJD1C PKN1 NCOR2 SOCS3 KLF7 CITED2 BTG1 FOXP1 ITPR1 PFKFB3 ARID1A TRIO DDR2 NFIB RREB1 FAT1
SMAD3 JARID2 CFLAR IER3 NR4A1 MRTFA BMPR2 NR4A2 ID3 CPEB4 AKAP12 IGF1R NFIL3 SKIL EP300 JAG1 EGR2 ICAM1 KMT2A NEDD9 MYCBP2 NFKB2 CHD9 PLEC FNDC3B
ST3GAL1 MYH9 PDE4B ERRFI1 AKAP13 VIM CDK6 ID2 SPRED2 SRCAP STAT3 AGO2 NOTCH2 FOSB SMAD7 TNS3 MED13L DPYSL2 FN1 VCAN PLK2 PRNP AHR RAPGEF2 SPEN
DUSP4 CD83 NEDD4L TXNIP IL6ST AFF4 HIPK2 KLF9 ZEB2 NR4A3 MYO10 LCOR PTP4A3 HECA TET2 CCN2 RGS2 CSRNP1 SOX4 AFF1 NAV2 CLIC4 SLC38A2 EPAS1 SPTBN1
ENC1 PTCH1 RELB ZFP36L2 PMEPA1 INSIG1 PGAP3 NAMPT TEAD1 TIPARP IRS1 NDRG1 FOXO1 LDLR EFNA2 NAV1 CXCL10 RORA EDN1 RHOB ACTN1 SDC4 PPP1R15A ETS1 TLE3
GNPDA1 FEM1C MELTF CCND1 MAFF PLPPR3 IRF2BP2 ITGAV PITRM1 CEMIP2 ARRDC3 SYNE1 PRDM1 TNRC6B HBEGF NUAK1 ARL4C DUSP10 MEF2C TNS1 CHD2 SORL1 RUNX1 BASP1 ZBTB20
JAK2 MARCKS TGIF1 IVNS1ABP NRP1 ZHX2 SLC2A1 KDM7A ATP2B1 NELL2 BPTF SAMD4A PRKCSH SMIM29 PRRC2C RAPH1 SLC7A11 LPAR1 C1D SYNE2 TRPS1 MYOF HIVEP3 SASH1 SOCS2
NCOA2 ATP2B4 SLC7A5 PELI1 UBR4 SVIL BACH2 KMT2E MYO5A ITPR2 REV3L PTPRJ ACSL1 ADAM19 ITM2C NOTCH1 BAZ2B RERE SLC7A1 MAST4 HEG1 IGF2R IRF2 TIMP3 CREBBP
PALLD MEF2D BCL3 MLF2 BCOR ROCK2 DOCK4 TSC22D1 KLF3 ERBIN SH3PXD2A CELF2 EXT1 BRIP1 FRMD6 ITGB8 GSE1 CREB3L2 LAMC1 CPEB2 ANK3 KLF5 ALCAM
